MP_DECREASED_SYNAPTIC_VESICLE_NUMBER
Mus musculus, MSigDB 2026.2.Mm, Mammalian Phenotype Ontology

reduction in the number of the small, membrane bound sacs that contain various neurotransmitter molecules that are concentrated at pre-synaptic membranes and release the neurotransmitters by fusion of these vesicles with the presynaptic membrane, followed by exocytosis of their contents

Exact source: MP:0015057

Members (7):
Cacng2, Cdh2, Bsn, Clta, Unc13a, Stx1b, Nedd4
